Organism: Homo sapiens
Source: Enrichr library Jensen COMPARTMENTS
Set type: proteins located in a subcellular compartment
Resource: http://compartments.jensenlab.org/

Genes (13):
- ABCB6 (ATP binding cassette subfamily B member 6 (LAN blood group))
- EPB41L3 (erythrocyte membrane protein band 4.1 like 3)
- GOLPH3 (golgi phosphoprotein 3)
- KAT2A (lysine acetyltransferase 2A)
- KAT2B (lysine acetyltransferase 2B)
- LPP (LIM domain containing preferred translocation partner in lipoma)
- MIR7-3HG (MIR7-3 host gene)
- NEDD4L (NEDD4 like E3 ubiquitin protein ligase)
- PGPEP1 (pyroglutamyl-peptidase I)
- PNPT1 (polyribonucleotide nucleotidyltransferase 1)
- PPP1R8 (protein phosphatase 1 regulatory subunit 8)
- TERF1 (telomeric repeat binding factor 1)
- TFRC (transferrin receptor)

Gene set: ATP-dependent methionine-importing complex
